Set: peduncular part of dorsomedial hypothalamic nucleus
Species: Mus musculus (genes given as human orthologs)
Database: Harmonizome dataset Allen Brain Atlas Adult Mouse Brain Tissue Gene Expression Profiles
Set type: tissue
Association: gene-tissue associations by differential expression of gene across tissues
Measurement: gene expression by in situ hybridization

High expression (782):
SLC12A4, CSN2, ZP3, IL17F, RBL1, MARVELD3, OR56A3, SOX11, ANKS6, FOXB1, CCDC78, LRRC72, TMX1, DPH2, RBM14, GALNS, MINDY4, KIF4A, AK2, ADRA2A, HSPA13, OS9, PRSS33, POU5F2, COL22A1,
C5, CPA4, RSPH3, ATG2B, PFDN5, HDAC2, MRGPRE, RBM6, NR0B1, GZMK, PNMA3, UCP1, USP22, IQCB1, PLAGL1, SYCE1, GART, CDC7, SLC35E4, OR5AR1, AGXT2, ZNF519, ATOH1, ATP8A1, RPN2,
BUB3, SPAG16, MCFD2, N4BP1, STK33, GTF3C2, USP29, TRO, POLDIP3, CNR2, HINT2, PRPSAP2, FGFR3, DUSP11, MAP3K19, GPLD1, NLGN2, CCNC, STRC, BRCA1, CUTC, SARAF, ASB4, TEDDM1, RPS8,
TTLL8, EEF1G, FHL1, NKTR, LRIT2, AMY2B, ZDBF2, ZMYM4, NLRC4, ITGAM, BAG2, TRA2B, ZMYM3, ALG5, CDHR2, GPR171, LIMK1, BRWD1, MYCBPAP, KLKB1, HCRT, RMDN1, RCN1, QPCTL, NFRKB,
MSRB2, DNAH7, IKZF4, KIFAP3, HFM1, ZMYM5, GASK1A, IL10RB, PUSL1, PKP3, PMCH, BSX, CCL24, RIPK2, AIDA, MAK, LY96, GSTZ1, SAMHD1, ALKBH4, CMIP, RS1, ADAM7, TM2D3, SWI5,
CTXN2, ZNF638, ADAMTS1, PPP1R14C, TIMP1, C1orf146, KLHL10, FAM161A, PSMB4, NIPAL3, PGRMC1, SCRG1, CNGA4, FZD5, SMAD5, B4GALT4, NR5A1, PCSK1, ADAM29, ASPM, SFXN1, SAMSN1, MTHFD2L, PRMT2, FRAT1,
LEPR, HUWE1, FZD9, GPC4, ASCL2, FAH, DONSON, MTNAP1, TMEM222, RP1L1, HPX, GPR50, RAB2A, N4BP2, CISH, CALCR, RNF41, SLC37A1, PACC1, NKAIN2, C2orf68, PPM1N, ODAD4, ZNF830, RAB5C,
DYNC2H1, NAPEPLD, CD163, CLEC1B, FXYD6, MEMO1, GAL, TSPAN12, ATE1, TENT5A, KCTD10, EBPL, PRMT1, TMED10, FSCN2, TMEM126A, NSUN6, SPMAP1, SWSAP1, SENP7, FBXO10, RRM2B, ITIH3, EPCAM, SYT5,
MRPS34, MACROH2A1, CCDC15, SETDB2, PXYLP1, ZFYVE27, DNAJC17, UMPS, SPEM2, SLC49A4, SGCZ, SPTLC3, MS4A8, DLK1, DPEP2, TBPL2, ZNF410, MAD1L1, DDOST, TEKT1, LSAMP, TNFAIP3, ALDH1A3, CYP2J2, SSR1,
COL6A6, AGBL2, CCDC180, ZFP57, RAB9B, NTPCR, MAP1S, MARCHF7, SLC26A1, CACNA2D1, SNAPC3, TMEM179, GGNBP2, SPATA24, ZCCHC18, RPL31, CEP128, C11orf91, ACIN1, GATC, SRFBP1, KDELR2, PLA2G12A, NOVA1, CHCHD1,
DYNLRB1, IL27RA, FEZF1, PODXL2, INAVA, SELP, ZFR, CDC14A, TMEM175, MED21, C10orf53, GRN, KREMEN2, KDM5A, DNAJC16, TNFRSF10A, NENF, ATIC, GUCD1, MICU2, ANKRD65, PITHD1, IGDCC3, GSX1, NAA20,
HACD4, C18ORF21, ZNF25, C19orf38, ZNF23, ARHGAP27, PRR14L, FTH1, CHMP2A, LY9, SNAPC1, RPS12, ANKRD23, HUS1B, ZNF202, MFSD2A, GET1, MOV10, RPL10, GFRA3, SDC2, WDR6, FAM20B, OR8H1, ORMDL3,
C22orf23, PLAAT1, GRM6, BBS9, TGDS, OBI1, SETD4, CDH2, DCAF7, GATA5, CALCRL, INTS3, SCRIB, GPR146, RNF128, MAGEL2, PRRT4, SLC39A9, PLA2G6, GLYR1, AKAP8L, ECE2, RABL2A, MYD88, NTAN1,
FBP2, TMPO, HDC, MOB3A, DOK2, ATG16L2, MESD, F2RL2, ESYT3, HYOU1, MBOAT7, CARTPT, NPVF, PLXNA3, ARMCX1, GDPGP1, SULT2B1, DNAH1, TMEM67, FBXL19, MRNIP, APOA5, CNN2, KLK14, NYAP1,
CAMSAP1, GALR1, GHRHR, TRIP6, SURF4, KIAA1328, REST, OVGP1, KRTAP13-2, GJB3, TLR9, NOP58, GPR19, ATAD5, ADIPOQ, SLC7A1, IRF8, MARVELD1, CDX2, DDX55, STARD3NL, INHBE, GNAI2, CNPY3, TACR3,
ZNF639, AMIGO3, TMTC4, PSME1, MDH1B, CCDC82, TXNDC17, CGREF1, ORMDL1, ZMYND10, VWA3A, PDILT, RIC1, FAM76B, LRRC36, SLC13A5, DPT, PAM, ADCYAP1, RPL30, GPR101, PCDHA11, OAF, HPRT1, CYP21A2,
SRSF1, ABHD8, FNDC9, RPS27L, PCBD1, CRELD2, CBLC, YME1L1, SP4, AKR7A2, ACBD7, TTC4, CYBB, RIMKLB, NDUFAF8, NTSR2, C1orf74, RAD51B, GRTP1, KCNQ1, GTF2I, IFNLR1, F8, PGRMC2, TMEM183A,
PRKACB, CYYR1, SEMA4F, SCN7A, BCAS1, SLC35F5, ERP29, TGFBR1, RAB9A, PPP6C, TMEM87B, KANSL2, GPS1, DNAH2, ECEL1, GARNL3, CLCA2, ANKRD2, PIGL, FAM216A, GPX3, ARHGAP6, OXSR1, MRPS31, HTRA2,
PLA2G1B, UCN3, SDK1, EXOC3, ALDOB, YDJC, GPR35, TMEM212, IPO9, TNFRSF19, SLC17A9, LCA5, CHEK2, CST11, SRSF2, ABAT, APEH, PEG10, ZNF580, CST5, PNLIP, EFCAB9, OXLD1, BMP10, CCNYL1,
TMED7, AADAT, SMARCA1, TRHR, CLDN17, MOSMO, UPP2, KEAP1, PPEF2, ATP13A4, MACO1, SLC5A9, FTSJ3, FOXJ1, GPR45, GTSE1, ALDH4A1, BLTP1, RNF135, CROCC, GNL3L, PHF1, ABCA6, PLXNC1, ZCWPW1,
TLR2, RPL3L, AHCY, ULK3, SUPT6H, LARS2, CREB3L3, CTH, GABRQ, REV3L, WDR1, IFT27, NYNRIN, RPS19, EPB41L4B, NXPE2, SLC1A4, KMT5B, CASKIN1, ARMC12, HMGN1, PIGV, ZNF286A, RPS23, NGB,
ASL, GALNT2, LAMP3, KLHL36, CHST7, ELF1, EMP1, RCCD1, EIF4E3, BPI, DLEC1, ATP2C2, ASTN1, MAPK1IP1L, DICER1, DNAJB9, CCDC138, TAF9B, SCG2, GGPS1, ANKUB1, TMEM50A, KIAA0753, FXR2, DNAI4,
TTC12, BAIAP3, ARL4A, NUP88, AAMP, SOX2, TMEM176B, PCDH17, C1GALT1C1, POC1B, PCBP4, NNAT, PCYOX1, NUP205, ZCCHC12, KMT2E, DCTN4, BIRC2, ACOX1, AMHR2, ACADVL, NOX4, STK25, RPL21, PRSS50,
ALDH3B1, SEC61A2, KRTCAP2, LYG2, EIF4E, BBS10, B3GNT1, CD8B, RMDN2, PDIA6, TRMU, DMTF1, UTP14C, CD177, SPCS2, WDR41, DYTN, PEX12, FBXO17, ART5, CRYBG2, TAC3, PCDHA3, AP3D1, OTP,
POT1, ZNF764, CD99L2, PLOD2, EPB41L4A, LYPD6, GC, CHAF1B, PTGR2, RTL5, MTX2, NEURL3, VMO1, BEX4, RRM1, CSDE1, RPL37A, CCSER1, CSMD3, BCAP29, ARFGAP2, GRAMD1A, OGFOD1, CHD1L, FGGY,
VWDE, KLK12, VKORC1L1, CEP170, STX16, GDPD2, SGSM1, TLL2, RBM11, IDO1, WDR27, IST1, OR5J2, ATXN7L3B, FAM161B, TG, CRB1, SLAMF1, MASP2, ERBB4, VPS51, NUP210, DNAAF19, KCNG3, ABRACL,
XIRP1, DNAJC10, TBXT, SENP1, SIGLECL1, ADCK5, CARMIL3, POLA1, DNAL1, CUL1, SART1, MED22, PDCL3, BCL3, IL36A, IL7, STX3, NRP1, PTBP2, SERPINA12, RDH14, SLC16A3, LRRK2, CLEC12A, FKBP15,
AATF, GLP1R, SIRAL2, HAP1, NSG2, IL6R, CCDC68, RPS25, SND1, IGSF1, ESR1, POLE3, TMPRSS11A, TCEA2, CHID1, CFAP44, RPN1, SIGIRR, CSPP1, LONRF3, C5orf34, CD300LB, CRISP2, TRMT2A, GRP,
STK26, FNDC3B, PCDHGC4, NRM, CMA1, BLCAP, SYT10, FAM227A, GALR2, TSR2, TM9SF4, SMPD1, ANAPC4, SPINT2, DNAH5, MINAR2, MBD6, PCSK1N, DDX31, TSLIG2, UNC5D, XRN2, LFNG, SSTR1, ZNF445,
HPDL, IGSF8, ALPK3, PSMC2, RPL35, CASP4, FAM162B, FCER1G, SLC2A9, LAT, PRKRIP1, STKLD1, KRABD3, CUL7, CD109, GNB2, TAF12, HORMAD1, ATP13A5, RPS3, EBF3, DTYMK, DRAM1, BMAL2, CFAP54,
UGT2B10, HSPA5, PLCD1, SEMA5A, SYCE3, ZNF43, PTPRN, ANGPT1, PTGER1, PLEKHM1, GPALPP1, ANKMY2, SENP6, LGALS8, BARHL2, SLC44A2, SYTL4, DMBT1, CEBPA, ITGA10, CEACAM1, CD180, BTBD7, MAN2B2, PTCHD1,
DEDD, DSC2, TARBP2, GAP43, PLK4, FGF3, ISL1

Low expression (682):
GORAB, SPECC1, DPH1, PABPC1L, TBXA2R, USF3, POLRMT, SLC37A4, PKD1L3, MRPL46, GTSF1L, KDM7A, CCDC166, CABCOCO1, MOB3C, KLK8, ANKRD12, C17orf67, KCNK6, LRRIQ3, UNC50, ASB10, TTC36, LRRC39, AMTN,
COQ3, UBE2W, CD40LG, SSTR4, NFATC4, MAN1C1, ZFP37, PTCD3, FAM78A, GPBAR1, FAM47A, MZB1, UPP1, WDR76, C16orf46, EXOC2, ACSM5, TPPP2, KLHL6, OVOS2P, SPRY3, MRPL55, C1QTNF5, TCF20, MUC5B,
PRSS35, VWA3B, FBXL14, ZBTB35, MS4A1, RNF4, AOC3, CBY2, PCK1, GPR160, GXYLT2, CFAP70, SPTY2D1, LRRC8B, SLC36A3, SPPL2C, PAQR3, NHP2, GRXCR1, RFT1, REPS2, RNF19A, ALOXE3, SLC28A1, PLPP6,
ZNF174, POLR3G, HEPACAM2, MVP, MAD2L1, CLEC16A, RAB33B, PALS2, CHIT1, FABP6, SACK1A, ANKRD53, MLLT6, FGD4, SLC4A10, SKP2, LRRC56, SEC14L4, SNTB2, RBAK, SYCN, ADAD1, TUFT1, TRDMT1, APOB,
AMDHD1, SUCNR1, GPR150, CCDC171, LCN10, CRLF1, ANKMY1, DHDH, DHX38, CYP1A2, ARB2A, TAS2R4, ADRA1D, GPR155, CDK6, IL9R, BAG5, GINS3, CYP2U1, KLHL27, MYF5, GPR63, TMEM230, ATP2A2, PLEKHG4,
UBA1, MRGPRX1, ZBTB45, PRKD2, P3H2, KRT35, COL5A1, CPAP, ZWILCH, C8B, SOAT1, ADTRP, CCDC174, CDS1, SLC25A53, STK10, LTB, DPP7, EIF1AX, GLCCI1, ZKSCAN3, ADGRF3, MMP24, TPGS1, HOXD3,
KCTD17, ARL4D, IFI16, PACRG, SLC25A5, ASB11, KLHL38, PFN3, TFEB, TMEM106A, HARBI1, RIN3, HOATZ, FURIN, RASEF, LPIN3, DNAI1, HEATR5A, KRT39, WNK4, EHD1, PRRG2, ESF1, FNDC4, OARD1,
DIO3, ST8SIA5, MANBAL, BCAS2, RECQL, FZD1, SYTL1, ABHD6, IFT70B, MCU, TTC28, TTC39B, SCN1B, BAX, ATG4C, APOBEC4, HLTF, PXMP4, CCDC157, GSTK1, PLEKHO1, BOLA1, ACBD6, CCDC102A, SRARP,
DEPDC1B, NOX3, MYO5C, KCNC3, AREL1, TAS2R14, TTC9, IRAK1BP1, SMIM1, YIPF1, XYLB, HMGCL, IRAK4, EIF2AK3, DDR2, SHPK, TRIM6, UBE2G1, ADCK2, PLS1, GPHB5, ACTA1, UBE2D1, HP, NDST3,
RXFP4, IGFBP6, LRG1, ROBO4, CCDC191, LGI2, ITGB4, HOXD12, LZTS2, POP5, LYSMD1, ACTC1, KIF20A, ADARB1, SF3B5, NR6A1, KLB, PPP3CC, C2orf76, H2BC18, AK7, ZAR1, SHROOM4, CTR9, ZFAND1,
FBXO2, PPIG, CCDC93, KLC3, CDV3, RIBC1, DCP2, USP44, FDXACB1, ZNF469, POFUT1, ICAM4, ATP2B2, IFT20, EDEM2, TENT4B, PTN, KDM5C, OTC, AADACL4, TRMT13, ACTG2, PYROXD1, EPN3, TASL,
MYRFL, PGBD5, CACNB4, KLHL28, RBM20, TRIM38, SIGLEC8, FAM110D, TWIST1, PRR16, ENTR1, MTPN, BRCC3, NDUFAF4, ZDHHC3, AHDC1, SYDE1, H2BC7, SGMS2, RTF2, GPR18, TXNDC8, B4GALNT3, SUN2, LOC100129520,
DMAC1, RUMY1, MFAP1, ERF, ASIC4, ANKLE1, GNAT3, PGPEP1, VGLL3, SORT1, CRIPT, PRPS2, GAPDH, TAF1C, CD70, AIFM1, IGFALS, OSTF1, MAGEA10, TC2N, VTI1A, HSD17B1, GPR157, SYNJ2, FLT4,
KCNG4, RGS7BP, EVPL, TMEM213, MAD2L2, EQTN, SEH1L, ABO, MFSD8, TLR5, VWA5B1, OR6K2, TAS2R38, CD53, TOPBP1, SCO1, PIN1, H3C8, EPHA2, FCRL1, C1orf210, RRAS, TCEANC2, FBXW7, UBQLN3,
TFIP11, MYOC, RAB11B, VNN1, FGFBP3, B2M, BTBD10, LPCAT4, TMED5, TRADD, TTC9B, LIPN, OTUD7B, FCER1A, THNSL1, COPS9, TAF5L, SYNGR4, DMRT2, KCNA1, LIAT1, TLCD3A, TAMM41, MOB1B, BRAP,
EVC2, MKKS, ZNF707, ARHGEF2, PTEN, H3C15, TMEM135, FAR2, HS6ST1, TPRKB, PDE6C, CFAP53, PTPRE, CCR1, PRAM1, GDNF, ESCO2, GCDH, DDIT4, MRC2, MKNK2, WRN, SNAP23, USH2A, ATG14,
CORO1B, TGM1, ZNF804A, ABCD2, ADAM18, FAM3B, E2F4, POLDIP2, ARHGEF19, NOBOX, GPD1, PEBP1, CDCA5, DIAPH1, TRIM54, DHX16, MYO6, SSUH2, SLC22A25, PLEKHD1, STAR, TGS1, EPOP, PSD4, KHDC4,
CAP2, EID2, CACTIN, GRAMD2A, C5AR2, CD7, CKM, GAPDHS, KCNG1, ORAI2, CERCAM, IL13, G0S2, FOXR2, RBM26, RHBDD3, SLC41A2, DPPA2, FHIP1A, APOBEC2, ZNF474, ITPKA, CAPN1, CNIH4, DDA1,
ECSIT, RASA3, HOXB9, MRPL53, ALG1, ADAM23, LAMP5, ENO3, STARD3, CERK, S100A14, RASGRP4, TNS3, TMEM151A, ASPRV1, ARAP3, KCNQ3, CHDH, PKN3, CD3D, KCNA6, ADCY9, PAIP1, THEM6, NEDD1,
SLC16A7, CFAP57, ENTPD7, FMC1, CLDN23, LZTS1, ST3GAL6, RNF182, RMC1, CYP4A11, FSIP1, TMC5, SLC25A46, HECTD1, PYGO2, HES6, BCL2L15, MTMR2, TTLL4, INIP, SNIP1, INPP5J, NETO2, HPGDS, EXOC3L1,
SLC5A6, MINDY3, FLNC, RAP1GDS1, IL2RA, LYG1, PDGFB, FBXL18, NPM2, GIT1, ADGRG3, BCO1, NDUFV1, ASXL1, PCCB, KRTAP15-1, SCIN, HOXD1, CKMT2, CYP27B1, CHCT1, FBXO47, ITGAL, MROH6, BRSK2,
TOB2, MYBL2, DNAJC28, RSL1D1, RPF1, FHDC1, FOXK1, ELP4, TCAP, ARHGEF5, IL23A, CYP4F8, AGTR1, BLM, HOXA9, ITGA6, CCNE1, GRM4, SLC12A8, TTLL11, TECRL, TWF1, MAP1A, LYPLA2, MYOG,
TBX20, DCUN1D3, ECM1, GHITM, SLC25A45, LRRC8E, VSIG1, DDX60, FCAMR, INPP5D, TSACC, UBALD2, PARPBP, TAX1BP3, CAVIN3, HES2, PCNX2, ADAP1, EIF5B, RAB7A, ATF6, PRRT3, PHF21B, FUT2, PURB,
GRIN2A, CELA2A, GCM1, PLD1, SUN3, TPX2, TMTC2, HOXB5, TRIML1, NFIC, PHOSPHO1, LDLRAD3, NMUR1, ITGA9, SLC25A31, RNF157, MAS1, EPC1, CDC42BPA, KLF12, ANKRD13C, MAP1LC3A, UBE2Q1, TRIAP1, SPACA9,
SLC17A7, NPR1, SLC16A12, MYLK4, CLMB, TOGARAM1, HAL, DPP9, RUNX1T1, RIMKLA, HAUS3, TEPSIN, ITPKC, PATJ, NLRP4, USP15, UBTD2, PGP, JMJD4, OSBPL2, HAPLN1, RBMX, C15orf61, SLC26A9, GPR132,
ATP6V0D2, CCNA1, FBXL9P, ICE2, SCAMP2, HMG20B, CLDND2, IGF2BP2, CIPC, PABPC1, TXLNG, GTF3A, ARL13B, ZYX, ICA1, RALY, KRT4, SCUBE3, CIAPIN1, QRFPR, TMEM232, NUDT12, PRR32, NOL8, TRIM60,
SLC30A3, SMAD3, IL17A, SMTNL1, OPA3, ZBTB43, ARHGAP35, PRPF8, LAMC3, OLFM1, TNS4, PIK3CB, ZC3H18, SYTL3, MTHFD1L, SMAD6, DAZ2, PPARGC1B, TMEM60, CLEC4F, SARM1, LMTK2, ILRUN, SAXO4, IMP3,
CPLX1, NOTCH2, USP31, ZRANB3, TLK1, PPA1, ZC3H4
